Tyr-D-Phe-Gly-Trp-NMeNle-Asp-Phe-NH2
Homo sapiens, Probes & Drugs

Targets (4):
- CCKBR (cholecystokinin B receptor): cellular pActivity 7.81
- CCKAR (cholecystokinin A receptor): cellular pActivity 5.44
- OPRD1 (opioid receptor delta 1): biochemical pActivity 7.19; cellular pActivity 8.6
- OPRM1 (opioid receptor mu 1): biochemical pActivity 7.0; cellular pActivity 7.32
